Compound: Lapatinib
Species: Homo sapiens
Database: DSigDB
Evidence: PubChem bioassay activity

Targets (5):
- EGFR (epidermal growth factor receptor): 0.92 uM; None 1.2 uM; None 2.1 uM; None 2.2 uM
- ERBB2 (erb-b2 receptor tyrosine kinase 2): 7.0 uM
- HSPB1 (heat shock protein family B (small) member 1): Ratio Potency (uM) 26.6011 uM
- NFE2L2 (NFE2 like bZIP transcription factor 2): Ratio Potency (uM) 4.216 uM
- YES1 (YES proto-oncogene 1, Src family tyrosine kinase): Potency 4.3432 uM
